microRNA set: response to antibiotic (GO:0046677)
Species: Mus musculus
Database: miEAA, GO Annotations indirect mature

microRNAs (67):
mmu-miR-206-3p mmu-miR-324-3p mmu-miR-466m-3p mmu-miR-5101 mmu-miR-129-2-3p mmu-miR-150-5p mmu-miR-342-3p mmu-miR-105 mmu-miR-378a-3p mmu-miR-3473b mmu-miR-344f-5p mmu-miR-3082-5p mmu-miR-291a-3p mmu-miR-224-5p mmu-miR-329-3p mmu-miR-148b-3p mmu-miR-3110-5p mmu-miR-1896 mmu-miR-3085-3p mmu-miR-148a-3p mmu-miR-1960 mmu-miR-199a-5p mmu-miR-743a-3p mmu-miR-3470b mmu-miR-466o-3p
mmu-miR-223-3p mmu-miR-743b-3p mmu-miR-106b-5p mmu-miR-155-5p mmu-miR-135b-5p mmu-miR-302b-3p mmu-miR-20b-5p mmu-miR-5127 mmu-miR-152-3p mmu-miR-20a-5p mmu-miR-466f-3p mmu-miR-122-5p mmu-miR-7b-5p mmu-miR-3065-5p mmu-miR-135a-5p mmu-miR-222-3p mmu-miR-3059-5p mmu-miR-1971 mmu-miR-129-1-3p mmu-miR-362-3p mmu-miR-295-3p mmu-miR-145a-5p mmu-miR-1981-5p mmu-miR-326-3p mmu-miR-5125
mmu-miR-106a-5p mmu-miR-3064-5p mmu-miR-1a-3p mmu-miR-129-5p mmu-miR-541-5p mmu-miR-3087-3p mmu-miR-132-3p mmu-miR-302a-3p mmu-miR-547-3p mmu-miR-23a-3p mmu-miR-375-3p mmu-miR-302d-3p mmu-miR-93-5p mmu-miR-294-3p mmu-miR-466i-3p mmu-miR-17-5p mmu-miR-425-5p
